Organism: Homo sapiens
Source: Harmonizome dataset DISEASES Curated Gene-Disease Association Evidence Scores
Set type: disease
Association: gene-disease associations by integrating evidence from manual literature curation
Measurement: association by literature curation

Genes (9):
- ACTA1 (actin alpha 1, skeletal muscle)
- CFL2 (cofilin 2)
- KBTBD13 (kelch repeat and BTB domain containing 13)
- KLHL40 (kelch like family member 40)
- NEB (nebulin)
- RYR1 (ryanodine receptor 1)
- TNNT1 (troponin T1, slow skeletal type)
- TPM2 (tropomyosin 2)
- TPM3 (tropomyosin 3)

Set: congenital structural myopathy
